Organism: Homo sapiens
Source: Harmonizome dataset GO Biological Process Annotations 2015
Set type: biological process

Genes (88):
ACTR3, ANAPC2, APOE, ARF6, BMP5, BMP7, CAMK1, CAMK1D, CAMK2B, CAPRIN1, CAPRIN2, CDC20, CDK5, CDK5R1, CDKL3, CDKL5, CFL1, CFL2, CHRNA3, CHRNB2, CIT, COBL, CPEB3, CRP, CUL7,
CUX1, CUX2, DAB2IP, DBN1, DCC, EFNA1, EPHA4, FBXW8, GORASP1, GPRASP3, GRIN1, GSK3B, IL1RAPL1, IL2, ILK, ITPKA, KIAA0319, KNDC1, LPAR1, LRP8, LRRK2, LZTS1, MEF2C, NEDD4, NEURL1,
NEUROG3, NGEF, NLGN1, NLGN3, NR2E1, NSMF, NTRK2, NUMBL, OBSL1, PACSIN1, PAK3, PALM, PDLIM5, PLK2, PQBP1, PREX1, PSEN1, PTEN, PTPRD, RAB17, RAP2A, RAPGEF2, RELN, SARM1, SDC2,
SEMA4D, SEZ6, SHANK1, SHANK3, SIPA1L1, SMAD1, SRCIN1, SRGAP2C, SS18L1, TLX2, TNIK, VLDLR, YWHAH

Set: regulation of dendrite development
Any process that modulates the frequency, rate or extent of dendrite development. (Gene Ontology, GO_0050773)
Link: http://amigo.geneontology.org/amigo/term/GO:0050773
